GPHA2 (Homo sapiens): relations recorded in curated interaction databases

GPHA2 interacts with ADAM9 (IntAct/BioGRID) [PMID 26186194, 28514442, 33961781]; ADGRV1 (IntAct/BioGRID) [PMID 26186194, 28514442, 33961781]; ANKRD46 (IntAct/BioGRID) [PMID 26186194, 28514442, 33961781]; BTD (BioGRID) [PMID 26186194]; CGB3 (IntAct) [PMID 12045258]; CGB5 (IntAct) [PMID 12045258]; CGB8 (IntAct) [PMID 12045258]; CNTNAP3 (IntAct/BioGRID) [PMID 26186194, 28514442]; DDX19B (BioGRID) [PMID 33961781]; EPHA6 (IntAct/BioGRID) [PMID 26186194, 28514442, 33961781]; FAAP100 (IntAct/BioGRID) [PMID 26186194, 28514442, 33961781]; FAT1 (BioGRID) [PMID 26186194]; FRAS1 (IntAct/BioGRID) [PMID 26186194, 28514442, 33961781]; FSHB (IntAct) [PMID 12045258]; GFPT2 (BioGRID) [PMID 26186194]; GPHB5 (IntAct/HPRD) [PMID 12045258]; GPT2 (IntAct/BioGRID) [PMID 26186194, 28514442, 33961781]; INPP5K (BioGRID) [PMID 26186194]; LAMB2 (IntAct/BioGRID) [PMID 26186194, 28514442]; LHB (IntAct) [PMID 12045258]; LNPEP (IntAct/BioGRID) [PMID 26186194, 28514442]; MANBA (BioGRID) [PMID 26186194]; MOXD1 (BioGRID) [PMID 26186194]; PCSK5 (IntAct/BioGRID) [PMID 26186194, 28514442, 33961781]; PLXNA2 (IntAct/BioGRID) [PMID 26186194, 28514442, 33961781].
GPHA2 interacts with PPP6R3 (BioGRID) [PMID 26186194]; SEL1L (BioGRID) [PMID 33961781]; TSHB (IntAct) [PMID 12045258]; ZMYM3 (BioGRID) [PMID 26186194, 33961781]; ZNG1A (IntAct/BioGRID) [PMID 26186194, 28514442].
GPHA2 is in a complex with GPHB5 (IntAct) [PMID 12045258, 14681455, 34671318].